microRNA set: hsa circ 0000177
Species: Homo sapiens
Database: miEAA, NPInter precursor

microRNAs (1):
hsa-mir-638
